# MP_BRAIN_LESION

Organism: Mus musculus
Source: MSigDB 2026.2.Mm, Mammalian Phenotype Ontology

focal pathological changes characterized by alteration in the size, shape and organization of the cellular components of the brain tissue

Members (51):
- Adnp (activity-dependent neuroprotective protein)
- Arcn1 (archain 1)
- Aspa (aspartoacylase)
- Atp8a2 (ATPase, aminophospholipid transporter-like, class I, type 8A, member 2)
- Atrn (attractin)
- Cav1 (caveolin 1, caveolae protein)
- Clcc1 (chloride channel CLIC-like 1)
- Clcn2 (chloride channel, voltage-sensitive 2)
- Col4a1 (collagen, type IV, alpha 1)
- Coq9 (coenzyme Q9)
- Dnajc11 (DnaJ heat shock protein family (Hsp40) member C11)
- Eif2b5 (eukaryotic translation initiation factor 2B, subunit 5 epsilon)
- Fuca1 (fucosidase, alpha-L- 1, tissue)
- Grn (granulin)
- Hepacam (hepatocyte cell adhesion molecule)
- Hgsnat (heparan-alpha-glucosaminide N-acetyltransferase)
- Hltf (helicase-like transcription factor)
- Hspa4 (heat shock protein family A (Hsp70) member 4)
- Ids (iduronate 2-sulfatase)
- Il33 (interleukin 33)
- Immt (inner membrane protein, mitochondrial)
- Khdrbs2 (KH domain containing, RNA binding, signal transduction associated 2)
- Klc1 (kinesin light chain 1)
- Lrrk2 (leucine-rich repeat kinase 2)
- Lynx1 (Ly6/neurotoxin 1)
- Man2c1 (mannosidase, alpha, class 2C, member 1)
- Mgrn1 (mahogunin, ring finger 1)
- Mlc1 (megalencephalic leukoencephalopathy with subcortical cysts 1 homolog (human))
- Mrpl3 (mitochondrial ribosomal protein L3)
- Ndufs4 (NADH:ubiquinone oxidoreductase core subunit S4)
- Notch3 (notch 3)
- Pde4b (phosphodiesterase 4B, cAMP specific)
- Pde6a (phosphodiesterase 6A, cGMP-specific, rod, alpha)
- Pepd (peptidase D)
- Pikfyve (phosphoinositide kinase, FYVE type zinc finger containing)
- Prkab1 (protein kinase, AMP-activated, beta 1 non-catalytic subunit)
- Prkn (parkin RBR E3 ubiquitin protein ligase)
- Prnp (prion protein)
- Psen1 (presenilin 1)
- Serac1 (serine active site containing 1)
- Slc17a5 (solute carrier family 17 (anion/sugar transporter), member 5)
- Sod2 (superoxide dismutase 2, mitochondrial)
- Sorl1 (sortilin-related receptor, LDLR class A repeats-containing)
- Sox10 (SRY (sex determining region Y)-box 10)
- Spta1 (spectrin alpha, erythrocytic 1)
- Sptb (spectrin beta, erythrocytic)
- Sptssb (serine palmitoyltransferase, small subunit B)
- Stmn1 (stathmin 1)
- Stub1 (STIP1 homology and U-Box containing protein 1)
- Vac14 (Vac14 homolog (S. cerevisiae))
- Zfp597 (zinc finger protein 597)

Exact source: MP:0021002
